JHESOAD1
Homo sapiens, Harmonizome dataset Achilles Cell Line Gene Essentiality Profiles

cell line derived from oesophagus (Cancer Cell Line Encyclopedia)

Set type: cell line
Association: gene-cell line associations by sensitivity of cell line to gene knockdown
Measurement: relative cell proliferation

Increased fitness (260):
SIAH3, INKA2, IL1B, MAPT, CAPN7, PDE11A, EPCAM, ENTPD5, DDX50, PTS, DNAJC6, CBFB, LAPTM4A, ANK3, NR3C1, RSPRY1, OR1N2, BRCC3, SLC4A5, CCNC, PTCH1, USP49, ZNF433, ARID3A, BCOR,
ZNF595, NLGN1, GFPT2, SLC33A1, GLP2R, NAALAD2, HS3ST5, MOB3A, CEACAM6, GSR, LOXL4, URI1, MYBL2, SMARCA1, PPM1D, PCSK1, NFAT5, ATP8B1, IGFBP1, PGRMC2, IP6K3, ACKR5, IPMK, RLF, TERF1,
RALGAPA1, CHML, RARRES1, P3H1, GRIK3, ZNF333, SIX4, TGM5, ZNF468, LYPLA1, ADAMTS3, APOA2, HOXB8, FOSB, RASGEF1C, DMBT1, DCX, LDHB, EP300, OSR1, BMP15, ZNF619, ATP6V0A1, USP37, PCDHB9,
ATP6V1D, KCTD8, GLUD1, MGP, EDAR, NEK11, GNPTAB, GTF2I, NDUFB3, PIR, ACP6, ZFP28, DHX36, TNKS, HOXD13, OR3A2, BCL2L13, ACHE, IL22, TRPV5, OR2G3, FBXO5, IFNA13, CHI3L1, VPS37A,
NEIL2, CD99, NT5C1B-RDH14, PDE12, TRNT1, SLC10A1, IRGC, CBFA2T3, MELK, TAS2R1, IFNA16, SRGAP2, LSR, AOC3, SYNCRIP, ADORA1, PPIL4, LDHA, HSD17B14, MT3, COQ3, ZNF449, STIL, RBPJ, USP13,
FER, MICAL2, SLC7A5, EZH2, SEPHS1, IL3RA, CPNE3, REXO2, CACNB4, OSGEP, TMEM33, FIP1L1, TMEM234, NUDT9, CDK6, ITGA6, FBXO24, MEN1, SUB1, KAT2B, RWDD2A, CRELD2, IRAG2, SOX6, PLXNC1,
MYNN, ZNF624, AFF1, TAS2R9, ADAM23, HEY2, DNA2, CYP3A43, NRDC, TAOK1, H4C16, ZEB2, ZNF45, SYNJ2, EPHB1, IVNS1ABP, TMEM9, TNIP1, SEC23A, RBMS1, PDS5B, AP3M2, ANGPT2, ATP12A, PBX1,
GALNT6, REG3A, IL27RA, ABAT, RTRAF, LRP12, THOC7, KAT6A, IGF2R, ADAMTS9, SLCO4A1, BNC2, COX7C, UBE2L3, IL9R, OR7C2, CKM, CDH13, EPM2A, TBC1D8B, USP20, CIAO1, SLC25A4, ZNF701, OXCT1,
MTNR1B, RSAD1, DHTKD1, COL11A1, LY75-CD302, CCDC12, ZNF236, HASPIN, POT1, ENPP6, COL14A1, HECW2, LDLRAP1, BAG4, ACSL4, BCR, CCNG1, HERC1, MEST, IL17RE, POFUT2, YES1, GATA4, NR5A1, CES1,
RGS4, TLR4, DDHD2, ADA2, TRIM23, ZNF439, PI4KB, SLC71A2, PARP8, ZNF599, ZNF665, CBX2, CEPT1, BMPR2, MTA1, MYO3A, PCDHB14, INPP4B, NQO1, LAMA3, CCNA2, ZC3HC1, HABP2, ENTPD3, PSIP1,
TRIM24, TNPO3, ZNF140, PPP4R1, HNRNPR, CPB1, ABCA5, HLA-DMB, C5, NEB

Decreased fitness (328):
ATP5F1D, ANOS1, CRYAA, NME7, VPS26A, DDIT4, CSNK1G3, POU2F2, PTGS2, GPR146, AGTR1, KCNJ9, ZNF454, MUSK, UBL7, MRRF, FOXB1, UBA52, FBXW11, EID2, RPH3A, RFC2, PEBP4, CUL1, MKX,
HOXA9, UBXN6, NAPG, TWIST1, NAPA, CD300C, LIMK2, SLC7A1, OGFOD2, H2BP1, HIF1A, RAB11FIP5, ARAP3, ECEL1, F11R, FFAR3, LANCL1, AGAP3, RHO, LALBA, RAB14, RPP25, IGF2, SLC16A8, NINJ2,
DHRS4, ZNF257, RAB34, ICAM5, MORF4L1, NSD3, CLDN14, STAMBPL1, MCTS1, RND3, JDP2, CX3CR1, LOC256374, TBC1D9B, HBE1, HOXA4, FGF3, CCL26, HIC1, LPAR2, MUCL3, TBL3, RHPN1, H2BC14, GUSBP4,
ACRBP, DEFB1, SLC16A4, ZFP36L1, DELEC1, PPFIA1, ADPRHL1, ACR, CCDC71, XYLT2, H2AC6, GPR183, SLA2, OGDH, RPS25, POLR2G, SNX29, AKT1, GPR27, DNAJA3, UBE2I, EVPL, ZNF737, INHBA, GTF2IRD1,
SOX4, FXYD2, COPE, HSD11B1L, AP2S1, PEX3, WDR18, PTP4A2, DLX1, TAS2R42, GUSBP1, TFG, FBXO11, RORA, CLNS1A, TNPO1, RHOV, RHOG, SHC4, LARS1, S100B, RGS19, TEAD1, FBXO21, OXSM,
AKR7A3, NUCB1, ZCCHC13, CLEC2D, ATP6V1G2, PAN2, GPR31, LARGE2, CYBRD1, CLK1, MAFF, OR10R2, KIR2DL1, MAP2K3, PLCB3, MYH9, HTR7, PPP1R12A, EBF2, PTPRU, KITLG, GNAL, MYCBP2, WNT1, AUP1,
DHRS4L2, WDR44, PDE6D, FUT6, KRT85, CBX6, MS4A6E, DCTN4, KDM4A, RAB10, HTR6, TIRAP, EZR, IRS2, GRK1, VPS29, KLHL4, SCN2A, ABHD14A, AKAP9, TUBB4B, LGSN, SYT1, DIMT1, TRIM49,
LOC390877, OAZ1, DHX29, PRSS30P, TRIM45, IL17C, SLC5A11, FBN2, CIB3, CST2, EIF3J, ZNF573, CTSG, CACNA2D4, ERG, APLP1, CDKN1A, GLYR1, SLU7, SLC30A8, ADAMTS13, PHACTR3, BOK, ALDOA, SOD3,
LPCAT2, PFDN1, LOC93432, HRK, CLEC3B, HDAC7, SLC35D4, NOG, IRF6, MAP3K21, CIB2, MED30, DDOST, LSM4, GCLM, ST8SIA1, SLC35B4, SLC22A9, NKX2-5, GOLGA4, SNAPC4, ADCY2, PHKG2, PRCC, RRAGB,
EIF2B3, NPEPPS, GNA14, OGFR, CALML4, ADRA2A, CYB561, KLRC2, FNDC3B, CYP2W1, CTNNB1, GTPBP1, NEK2, ARHGEF2, PRKCZ, GSTP1, CSF2RA, ACTB, DHX30, INS-IGF2, MMD2, STEAP3, SIRPA, OR10J1, SLC35B1,
MAP3K13, SLC16A14, G6PC2, DAG1, CTSD, SREBF2, YWHAE, CXCL6, PDHA1, HNRNPM, ZNF77, LRRFIP2, RSPO3, RERG, ZNF689, HOMER2, IK, LPP, ZNF275, PHF23, ZCCHC3, MOS, NT5M, PAK2, SEMA3D,
ADK, KCNN1, RIC8B, SRP19, MST1R, QKI, KCNE4, TNFRSF8, BLOC1S1, CHST1, ATP5PO, AIF1L, CD79A, HNRNPAB, SYT15, KCNA6, RGS9, ARHGAP1, ZNF248, CPA1, BRF2, SIM2, ZFP64, PREX1, RAB36,
H4C5, RNF113A, PYCR2, GRK4, RAN, OR4K17, PMF1-BGLAP, RHEB, SEM1, RAB28, INSM1, GTPBP4, ST13P4, SCARA3, PCDHGA5, MBL2, RECQL4, IVD, HPCAL1, CHD2, PTPRC, ADAT3, PCDHGB3, SP4, RBP5,
PCBP1, ALG13, SHBG
